Phenotype: resistance to chemicals: decreased (cladoniamide derivative)
Species: Saccharomyces cerevisiae S288C
Database: Saccharomyces Genome Database phenotype annotations
Parent terms: is a resistance to chemicals: decreased

Genes whose perturbation gives this phenotype (52):
- VMA16 (H(+)-transporting V0 sector ATPase subunit c''): null, heterozygous diploid, systematic mutation set PMID:24360837
- LDB19 (Ldb19p): null, homozygous diploid, systematic mutation set PMID:24360837
- VMA1 (H(+)-transporting V1 sector ATPase subunit A): null, heterozygous diploid, systematic mutation set PMID:24360837
- VPS4 (AAA family ATPase VPS4): null, homozygous diploid, systematic mutation set PMID:24360837
- ARO3 (3-deoxy-7-phosphoheptulonate synthase ARO3): null, homozygous diploid, systematic mutation set PMID:24360837
- VPS8 (CORVET complex membrane-binding subunit VPS8): null, homozygous diploid, systematic mutation set PMID:24360837
- VPS27 (ESCRT-0 subunit protein VPS27): null, homozygous diploid, systematic mutation set PMID:24360837
- VMA5 (H(+)-transporting V1 sector ATPase subunit C): null, heterozygous diploid, systematic mutation set PMID:24360837
- VMA11 (H(+)-transporting V0 sector ATPase subunit c'): null, heterozygous diploid, systematic mutation set PMID:24360837
- VPS3 (CORVET complex subunit VPS3): null, homozygous diploid, systematic mutation set PMID:24360837
- VMA3 (H(+)-transporting V0 sector ATPase subunit c): null, heterozygous diploid, systematic mutation set PMID:24360837
- VPS24 (ESCRT-III subunit protein VPS24): null, homozygous diploid, systematic mutation set PMID:24360837
- VMA8 (H(+)-transporting V1 sector ATPase subunit D): null, heterozygous diploid, systematic mutation set PMID:24360837
- BRE5 (Bre5p): null, homozygous diploid, systematic mutation set PMID:24360837
- SWA2 (auxilin-like protein SWA2): null, homozygous diploid, systematic mutation set PMID:24360837
- YOR331C: null, heterozygous diploid, systematic mutation set PMID:24360837
- VPS21 (Rab family GTPase VPS21): null, homozygous diploid, systematic mutation set PMID:24360837
- VMA6 (H(+)-transporting V0 sector ATPase subunit d): null, heterozygous diploid, systematic mutation set PMID:24360837
- MRF1 (Mrf1p): null, heterozygous diploid, systematic mutation set PMID:24360837
- SRN2 (ESCRT-I subunit protein SRN2): null, homozygous diploid, systematic mutation set PMID:24360837
- VMA10 (H(+)-transporting V1 sector ATPase subunit G): null, heterozygous diploid, systematic mutation set PMID:24360837
- VPS9 (guanine nucleotide exchange factor VPS9): null, homozygous diploid, systematic mutation set PMID:24360837
- UBP3 (mRNA-binding ubiquitin-specific protease UBP3): null, homozygous diploid, systematic mutation set PMID:24360837
- ARO5 (Aro5p): null, homozygous diploid, systematic mutation set PMID:24360837
- GCS1 (GTPase-activating protein GCS1): null, homozygous diploid, systematic mutation set PMID:24360837
- OPI8 (Dubious open reading frame; unlikely to encode a functional protein, based on available experimental and comparative sequence data; partially overlaps verified gene DID2/YKR035W-A): null, homozygous diploid, systematic mutation set PMID:24360837
- DID4 (ESCRT-III subunit protein DID4): null, homozygous diploid, systematic mutation set PMID:24360837
- PEP12 (SNAP receptor PEP12): null, homozygous diploid, systematic mutation set PMID:24360837
- DID2 (Did2p): null, homozygous diploid, systematic mutation set PMID:24360837
- VPS60 (Vps60p): null, homozygous diploid, systematic mutation set PMID:24360837
- YCL007C: null, heterozygous diploid, systematic mutation set PMID:24360837
- FET4 (Fet4p): null, homozygous diploid, systematic mutation set PMID:24360837
- YNR005C: null, homozygous diploid, systematic mutation set PMID:24360837
- VMA7 (H(+)-transporting V1 sector ATPase subunit F): null, heterozygous diploid, systematic mutation set PMID:24360837
- VTA1 (Vta1p): null, homozygous diploid, systematic mutation set PMID:24360837
- VPS30 (beclin 1): null, homozygous diploid, systematic mutation set PMID:24360837
- PEP7 (phosphatidylinositol-3-phosphate binding protein): null, homozygous diploid, systematic mutation set PMID:24360837
- SNF8 (ESCRT-II subunit protein SNF8): null, homozygous diploid, systematic mutation set PMID:24360837
- SNF7 (ESCRT-III subunit protein SNF7): null, heterozygous diploid, systematic mutation set PMID:24360837
- BRO1 (Bro1p): null, homozygous diploid, systematic mutation set PMID:24360837
- MVB12 (ubiquitin-binding ESCRT-I subunit protein MVB12): null, homozygous diploid, systematic mutation set PMID:24360837
- STP22 (ubiquitin-binding ESCRT-I subunit protein STP22): null, homozygous diploid, systematic mutation set PMID:24360837
- VMA4 (H(+)-transporting V1 sector ATPase subunit E): null, heterozygous diploid, systematic mutation set PMID:24360837
- SYN8 (syntaxin): null, homozygous diploid, systematic mutation set PMID:24360837
- VAC7 (Vac7p): null, homozygous diploid, systematic mutation set PMID:24360837
- VPS28 (ESCRT-I subunit protein VPS28): null, homozygous diploid, systematic mutation set PMID:24360837
- YPR170C: null, heterozygous diploid, systematic mutation set PMID:24360837; null, homozygous diploid, systematic mutation set PMID:24360837
- ERD1 (Erd1p): null, homozygous diploid, systematic mutation set PMID:24360837
- VPS20 (ESCRT-III subunit protein VPS20): null, homozygous diploid, systematic mutation set PMID:24360837
- VMA2 (H(+)-transporting V1 sector ATPase subunit B): null, heterozygous diploid, systematic mutation set PMID:24360837
- VPS36 (ESCRT-II subunit protein VPS36): null, homozygous diploid, systematic mutation set PMID:24360837
- VPS55 (Vps55p): null, homozygous diploid, systematic mutation set PMID:24360837
